# histone H3T3 kinase activity (GO:0072354)

Organism: Homo sapiens
Source: miEAA, GO Annotations indirect mature

microRNAs (65):
hsa-miR-658, hsa-miR-3190-5p, hsa-miR-4649-3p, hsa-miR-302f, hsa-miR-6771-3p, hsa-let-7c-5p, hsa-miR-3929, hsa-miR-6771-5p, hsa-let-7a-5p, hsa-miR-3675-3p, hsa-miR-192-5p, hsa-miR-4694-3p, hsa-miR-4684-5p, hsa-miR-4722-5p, hsa-miR-6746-5p, hsa-miR-6808-5p, hsa-let-7d-5p, hsa-miR-98-5p, hsa-miR-558, hsa-miR-3926, hsa-miR-3662, hsa-miR-219b-3p, hsa-miR-6888-5p, hsa-miR-455-3p, hsa-miR-1301-3p,
hsa-miR-665, hsa-miR-4478, hsa-miR-4790-3p, hsa-miR-4786-5p, hsa-let-7f-5p, hsa-miR-93-3p, hsa-miR-5571-5p, hsa-miR-1225-3p, hsa-miR-548c-3p, hsa-miR-3613-3p, hsa-miR-3650, hsa-miR-6849-3p, hsa-miR-193b-3p, hsa-miR-940, hsa-miR-1247-3p, hsa-miR-4693-3p, hsa-miR-202-3p, hsa-miR-4500, hsa-let-7g-5p, hsa-miR-4458, hsa-miR-548s, hsa-miR-1827, hsa-miR-25-5p, hsa-let-7b-5p, hsa-miR-6499-3p,
hsa-let-7e-5p, hsa-miR-6893-5p, hsa-miR-485-5p, hsa-miR-215-5p, hsa-miR-24-3p, hsa-miR-3940-3p, hsa-let-7i-5p, hsa-miR-6884-5p, hsa-miR-6516-5p, hsa-miR-7162-3p, hsa-miR-1233-3p, hsa-miR-7160-5p, hsa-miR-4487, hsa-miR-3160-3p, hsa-miR-4768-3p
